GO term: cardiolipin biosynthetic process
Species: Candida albicans SC5314
Database: Gene Ontology annotations
Description: The chemical reactions and pathways resulting in the formation of cardiolipin, 1,3-bis(3-phosphatidyl)glycerol.
Identifier: GO:0032049
Parent terms: is a phosphatidylglycerol biosynthetic process; is a cardiolipin metabolic process
Aspect: biological process
Evidence codes: IBA biological aspect of ancestor; IEA electronic annotation

Genes annotated directly (1):
- CAALFM_C105160CA (uncharacterized protein): acts upstream of or within, IEA

Genes annotated directly: involved in, IBA (4):
- CAALFM_C100100CA (cardiolipin synthase)
- PTH1 (putative phosphatidate cytidylyltransferase)
- PEL1 (CDP-diacylglycerol--glycerol-3-phosphate 3-phosphatidyltransferase)
- CAALFM_C601340CA (phosphatidylglycerophosphatase)
